nitrate catabolic process
Rattus norvegicus, Gene Ontology annotations

The chemical reactions and pathways resulting in the breakdown of nitrates, inorganic or organic salts and esters of nitric acid.

Identifier: GO:0043602
Synonyms: nitrate disassimilation; nitrate dissimilation
Parent terms: is a catabolic process; is a nitrate metabolic process
Aspect: biological process
Evidence codes: IDA direct assay

Genes annotated directly (1):
- Por (cytochrome p450 oxidoreductase): involved in, IDA PMID:16527817
